Organism: Homo sapiens
Source: miEAA, NPInter mature

microRNAs (125):
- hsa-miR-520c-3p
- hsa-miR-17-3p
- hsa-miR-2052
- hsa-miR-548l
- hsa-miR-411-3p
- hsa-miR-556-3p
- hsa-miR-300
- hsa-miR-155-3p
- hsa-miR-137-3p
- hsa-miR-106b-3p
- hsa-miR-135b-3p
- hsa-miR-302e
- hsa-miR-30a-3p
- hsa-miR-515-3p
- hsa-miR-548a-5p
- hsa-miR-1208
- hsa-miR-3149
- hsa-miR-372-3p
- hsa-miR-559
- hsa-miR-514b-3p
- hsa-miR-361-3p
- hsa-miR-186-3p
- hsa-miR-568
- hsa-miR-30e-3p
- hsa-miR-1910-5p
- hsa-miR-944
- hsa-miR-519e-3p
- hsa-miR-373-3p
- hsa-miR-1284
- hsa-miR-2116-3p
- hsa-miR-532-3p
- hsa-miR-1224-3p
- hsa-miR-936
- hsa-miR-495-3p
- hsa-miR-548d-3p
- hsa-miR-548i
- hsa-miR-371a-3p
- hsa-miR-3148
- hsa-miR-501-3p
- hsa-miR-20a-3p
- hsa-miR-9-5p
- hsa-miR-455-3p
- hsa-miR-520a-3p
- hsa-miR-4277
- hsa-miR-524-3p
- hsa-miR-7-1-3p
- hsa-miR-3119
- hsa-miR-551b-3p
- hsa-miR-7-2-3p
- hsa-miR-577
- hsa-miR-3142
- hsa-miR-148a-3p
- hsa-miR-302a-3p
- hsa-miR-381-3p
- hsa-miR-26a-2-3p
- hsa-miR-520d-3p
- hsa-miR-548w
- hsa-miR-93-3p
- hsa-miR-218-1-3p
- hsa-miR-383-5p
- hsa-miR-34a-3p
- hsa-miR-1305
- hsa-miR-3163
- hsa-miR-144-3p
- hsa-miR-520e-3p
- hsa-miR-3074-3p
- hsa-miR-302d-3p
- hsa-miR-30d-3p
- hsa-miR-548c-3p
- hsa-miR-224-3p
- hsa-miR-200a-3p
- hsa-miR-548n
- hsa-miR-3169
- hsa-miR-670-3p
- hsa-miR-3157-5p
- hsa-miR-498-5p
- hsa-miR-382-3p
- hsa-miR-200b-3p
- hsa-miR-520b-3p
- hsa-miR-3131
- hsa-miR-3182
- hsa-miR-3153
- hsa-miR-30c-1-3p
- hsa-miR-548k
- hsa-miR-30b-3p
- hsa-miR-183-3p
- hsa-miR-1297
- hsa-miR-633
- hsa-miR-142-3p
- hsa-miR-335-3p
- hsa-miR-302c-3p
- hsa-miR-1206
- hsa-miR-302b-3p
- hsa-miR-367-3p
- hsa-miR-126-3p
- hsa-miR-607
- hsa-miR-548b-3p
- hsa-miR-194-3p
- hsa-miR-15b-5p
- hsa-miR-603
- hsa-miR-611
- hsa-miR-1267
- hsa-miR-513b-5p
- hsa-miR-323a-3p
- hsa-miR-325
- hsa-miR-1227-3p
- hsa-miR-548v
- hsa-miR-526b-3p
- hsa-miR-3117-3p
- hsa-miR-548j-5p
- hsa-miR-106a-3p
- hsa-miR-643
- hsa-miR-519d-3p
- hsa-miR-1283
- hsa-miR-513c-5p
- hsa-miR-3065-3p
- hsa-miR-20b-3p
- hsa-miR-615-3p
- hsa-miR-548t-5p
- hsa-miR-26b-3p
- hsa-miR-554
- hsa-miR-548h-5p
- hsa-miR-33b-3p
- hsa-miR-2115-3p
- hsa-miR-3186-3p

microRNA set: RNF149
